Organism: Rattus norvegicus
Source: Rat Genome Database disease ontology annotations
Evidence codes: IDA direct assay; IEP expression pattern; IMP mutant phenotype; ISO sequence orthology

Genes annotated directly (49):
- Clu (clusterin): IMP PMID:22052058
- Stat6 (signal transducer and activator of transcription 6): IMP PMID:15647835
- Cyp2j4 (cytochrome P450, family 2, subfamily j, polypeptide 4): ISO PMID:22260463
- Havcr1 (hepatitis A virus cellular receptor 1): ISO PMID:22342673
- Tnfrsf1a (TNF receptor superfamily member 1A): ISO PMID:10564241
- Myc (MYC proto-oncogene, bHLH transcription factor): ISO PMID:19297557
- Mir542 (microRNA 542): IEP PMID:32470449
- Ncf2<em1Mcwi>: IMP PMID:22326221 | ameliorates, IMP PMID:22326221
- Mapk1 (mitogen activated protein kinase 1): IEP PMID:23698112 | ameliorates, IMP PMID:21530658
- Lcn2 (lipocalin 2): ISO PMID:22342673
- Ifng (interferon gamma): treatment, IDA PMID:10594787
- Epas1 (endothelial PAS domain protein 1): ISO PMID:22299048
- Bmp6 (bone morphogenetic protein 6): severity, ISO PMID:21356359
- Col3a1 (collagen type III alpha 1 chain): IEP PMID:20610530; ISO PMID:23224993
- Eng (endoglin): IEP PMID:16440600; ISO PMID:15033991 | treatment, IDA PMID:15475654
- Crp (C-reactive protein): ISO PMID:21383672 | onset, ISO PMID:21383672
- Ednra (endothelin receptor type A): IEP PMID:11078391
- Ager (advanced glycosylation end product-specific receptor): ISO PMID:22669512; ISO PMID:22698914 | treatment, IDA PMID:21704028
- Cybb (cytochrome b-245 beta chain): ISO PMID:22568654 | treatment, IEP PMID:22568654
- Mmp9 (matrix metallopeptidase 9): IEP PMID:23006043
- Kras (KRAS proto-oncogene, GTPase): treatment, IMP PMID:22074740
- Xdh (xanthine dehydrogenase): treatment, IMP PMID:22350467
- Sod2 (superoxide dismutase 2): ISO PMID:19458120
- Resp18<em2Mcwi>: IMP PMID:29570433
- Ncf2 (neutrophil cytosolic factor 2): IMP PMID:22326221 | ameliorates, IMP PMID:22326221
- Plau (plasminogen activator, urokinase): ISO PMID:15882265; ISO PMID:19690163
- Ece1 (endothelin converting enzyme 1): IEP PMID:11078391
- Gfer (growth factor, augmenter of liver regeneration): treatment, ISO PMID:24844766
- Nqo1 (NAD(P)H quinone dehydrogenase 1): treatment, ISO PMID:23056222
- Resp18 (regulated endocrine-specific protein 18): IMP PMID:29570433
- Serpine1 (serpin family E member 1): IEP PMID:26869361 | treatment, IDA PMID:27018336
- Fn1 (fibronectin 1): ISO PMID:22052058
- Fcar (Fc alpha receptor): ISO PMID:18250479
- Tlr2 (toll-like receptor 2): IMP PMID:22777483
- Arrb2 (arrestin, beta 2): ISO PMID:28274926
- Ace (angiotensin I converting enzyme): ISO PMID:10504496 | treatment, IMP PMID:10644663
- Lepr (leptin receptor): disease progression, IMP PMID:27465994
- Bdkrb1 (bradykinin receptor B1): ISO PMID:18809736
- Nphs1 (NPHS1 adhesion molecule, nephrin): treatment, ISO PMID:24108235
- Mmp1 (matrix metallopeptidase 1): ISO PMID:14674437
- Cpb2 (carboxypeptidase B2): ISO PMID:17988229
- Lepr<em2Mcwi>: disease progression, IMP PMID:27465994
- Umod (uromodulin): ISO from ClinVar
- Adam17 (ADAM metallopeptidase domain 17): ISO PMID:22015440
- Lrp1 (LDL receptor related protein 1): ISO PMID:18037995
- Tlr4 (toll-like receptor 4): IMP PMID:22777483
- Cygb (cytoglobin): treatment, IMP PMID:20719976
- Ccl3 (C-C motif chemokine ligand 3): IEP PMID:21370451
- Ppargc1a (PPARG coactivator 1 alpha): IEP PMID:21784897

Shown not to apply (1):
- Ifng : no association, IDA PMID:8289579

Further genes annotated to more specific terms (129):
- Nphs2 (NPHS2 stomatin family member, podocin)
- Smad3 (SMAD family member 3)
- Cubn (cubilin)
- Col4a5 (collagen type IV alpha 5 chain)
- Trim8 (tripartite motif-containing 8)
- Fbn1 (fibrillin 1)
- Synpo (synaptopodin)
- Tnfrsf1b (TNF receptor superfamily member 1B)
- Anxa5 (annexin A5)
- Pmm2 (phosphomannomutase 2)
- Ddx41 (DEAD-box helicase 41)
- Shc1 (SHC adaptor protein 1)
- Tnfaip2 (TNF alpha induced protein 2)
- Agtr2 (angiotensin II receptor, type 2)
- Cep120 (centrosomal protein 120)
- Itgb4 (integrin subunit beta 4)
- Hspb1 (heat shock protein family B (small) member 1)
- Cmas (cytidine monophosphate N-acetylneuraminic acid synthetase)
- Ccn2 (cellular communication network factor 2)
- Tgfbi (transforming growth factor, beta induced)
- Pla2g7 (phospholipase A2 group VII)
- Pkd1 (polycystin 1, transient receptor potential channel interacting)
- Srgap1 (SLIT-ROBO Rho GTPase activating protein 1)
- Angpt2 (angiopoietin 2)
- Cfi (complement factor I)
- Col4a4 (collagen type IV alpha 4 chain)
- Apoe (apolipoprotein E)
- Reg1a (regenerating family member 1 alpha)
- Med28 (mediator complex subunit 28)
- Crb2 (crumbs cell polarity complex component 2)
- Tulp3 (TUB like protein 3)
- Cat (catalase)
- Shc1<em4Mcwi>
- Tmem63c (transmembrane protein 63c)
- Ppp3ca (protein phosphatase 3 catalytic subunit alpha)
- Tctn2 (tectonic family member 2)
- Actn4 (actinin alpha 4)
- Col4a1 (collagen type IV alpha 1 chain)
- Actr3 (actin related protein 3)
- Mme (membrane metallo-endopeptidase)
- Vwf (von Willebrand factor)
- Coq2 (coenzyme Q2, polyprenyltransferase)
- Podxl (podocalyxin-like)
- Gnaq (G protein subunit alpha q)
- Cd2ap (CD2-associated protein)
- Jag1 (jagged canonical Notch ligand 1)
- Nup205 (nucleoporin 205)
- Plce1 (phospholipase C, epsilon 1)
- Smarcal1 (SNF2 related chromatin remodeling annealing helicase 1)
- Cplane1 (ciliogenesis and planar polarity effector complex subunit 1)
- Spp1 (secreted phosphoprotein 1)
- Lpl (lipoprotein lipase)
- Slc38a8 (solute carrier family 38, member 8)
- Nup107 (nucleoporin 107)
- Anln (anillin, actin binding protein)
- Trpc6 (transient receptor potential cation channel, subfamily C, member 6)
- Ppp3cb (protein phosphatase 3 catalytic subunit beta)
- Hr (HR, lysine demethylase and nuclear receptor corepressor)
- Stat3 (signal transducer and activator of transcription 3)
- Pparg (peroxisome proliferator-activated receptor gamma)
- Slc2a1 (solute carrier family 2 member 1)
- Lipc (lipase C, hepatic type)
- Slc26a3 (solute carrier family 26 member 3)
- Hbegf (heparin-binding EGF-like growth factor)
- Avil (advillin)
- Edn1 (endothelin 1)
- Cep290 (centrosomal protein 290)
- Mir193a (microRNA 193a)
- Myh10 (myosin heavy chain 10)
- Cfb (complement factor B)
- Gclm (glutamate cysteine ligase, modifier subunit)
- Vldlr (very low density lipoprotein receptor)
- Ace2 (angiotensin converting enzyme 2)
- Agt (angiotensinogen)
- Fat1 (FAT atypical cadherin 1)
- Epo (erythropoietin)
- Plekha7<em4Mcwi>
- Rgs2 (regulator of G-protein signaling 2)
- Nphp4 (nephrocystin 4)
- Col1a1 (collagen type I alpha 1 chain)
- Zmpste24 (zinc metallopeptidase STE24)
- Tnf (tumor necrosis factor)
- Dgke (diacylglycerol kinase epsilon)
- Eya1 (EYA transcriptional coactivator and phosphatase 1)
- Arhgap24 (Rho GTPase activating protein 24)
- Inpp5e (inositol polyphosphate-5-phosphatase E)
- Nup93 (nucleoporin 93)
- Hadhb (hydroxyacyl-CoA dehydrogenase trifunctional multienzyme complex subunit beta)
- Nr3c1 (nuclear receptor subfamily 3, group C, member 1)
- Pax2 (paired box 2)
- Ccl11 (C-C motif chemokine ligand 11)
- C3 (complement C3)
- Lmx1b (LIM homeobox transcription factor 1 beta)
- Lefty1 (left right determination factor 1)
- Scarb2 (scavenger receptor class B, member 2)
- Pdss2 (decaprenyl diphosphate synthase subunit 2)
- Rpgrip1l (Rpgrip1-like)
- Casp9 (caspase 9)
- Plekha7 (pleckstrin homology domain containing A7)
- Myo9a (myosin IXA)
- Wt1 (WT1 transcription factor)
- Acta2 (actin alpha 2, smooth muscle)
- Azgp1 (alpha-2-glycoprotein 1, zinc-binding)
- Bbs7 (Bardet-Biedl syndrome 7)
- Mmp2 (matrix metallopeptidase 2)
- Pias1 (protein inhibitor of activated STAT, 1)
- Itgb3 (integrin subunit beta 3)
- Bbs2 (Bardet-Biedl syndrome 2)
- Coq8b (coenzyme Q8B)
- Myh9 (myosin, heavy chain 9)
- Lamb2 (laminin subunit beta 2)
- Inf2 (inverted formin 2)
- Il1b (interleukin 1 beta)
- Cfh (complement factor H)
- Sgpl1 (sphingosine-1-phosphate lyase 1)
- Esr2 (estrogen receptor 2)
- Sdccag8 (SHH signaling and ciliogenesis regulator SDCCAG8)
- Rap1gap (Rap1 GTPase-activating protein)
- Nos2 (nitric oxide synthase 2)
- Myo1e (myosin IE)
- Pcna (proliferating cell nuclear antigen)
- Nphp1 (nephrocystin 1)
- Ren (renin)
- Mpv17 (mitochondrial inner membrane protein MPV17)
- Agtr1a (angiotensin II receptor, type 1a)
- Xpo5 (exportin 5)
- Rnls (renalase, FAD-dependent amine oxidase)
- Shh (sonic hedgehog signaling molecule)
- Tgfb1 (transforming growth factor, beta 1)

Disease: renal fibrosis
A kidney disease that is characterized by progressive detrimental connective tissue deposition of the kidney parenchyma leading to deterioration of renal function.
Identifier: DOID:0050855
Synonyms: kidney fibrosis
Parent terms: is a kidney disease; is a Fibrosis
Child terms with annotated genes: glomerulosclerosis (131); Tubulointerstitial Fibrosis (14); HEPATORENOCARDIAC DEGENERATIVE FIBROSIS (1)
